Organism: Canis lupus familiaris
Source: Gene Ontology annotations
Aspect: biological process
Evidence codes: IEA electronic annotation

Genes annotated directly (1):
- SCG3 (secretogranin III): involved in, IEA

Further genes annotated to more specific terms (1):
- SRGN (serglycin)

GO term: protein localization to secretory granule
A process in which a protein is transported to, or maintained in, a location within a secretory granule.
Identifier: GO:0033366
Synonyms: protein localisation in secretory granule; protein localization in secretory granule
Parent terms: is a protein localization to organelle
Child terms with annotated genes: protein localization to mast cell secretory granule (1); protein localization to T cell secretory granule (1)
